Factor: MAX (MYC associated transcriptional regulator X) (part 3 of 10)
Species: Homo sapiens
Database: GTRD 20.06
Method: at least one ChIP-seq meta-cluster of the factor in the promoter, -1000 to +100 bp from the transcription start site

Bound genes, continued:
ENSG00000271216, ENSG00000242440, AC009093.6, TUBA1C, FALEC, PABIR1, PPOX, RPUSD2, ITGB6, AP001970.1, NOX5, STARD3, AC013731.1, LDHA, ADRA2B, PBX4, ABCF1, COL22A1, AL357033.1, MIPEP, DRC1, CTSL, RDM1P5, HSPBAP1P1, HK2-DT,
ENSG00000233099, RBM18, TLR10, ARRDC1, ENSG00000254779, ZNF343, ENSG00000243347, RNY1P10, PCSK5, TMCC3, AC000035.1, AL022724.2, ENSG00000259356, PDIA2, LINC00488, NUDT13, SLC9A8, HCFC2, IGLJ5, ENSG00000234062, GBP2, EHMT2, MTERF2, ZNF385A, MCUB,
ATP8A1, APP-DT, MIR4767, UBA6-DT, LRP3, SSU72-AS1, NDE1, ZNF417, ENSG00000243993, SLCO4A1-AS1, ENSG00000280089, LOC124905176, FLVCR1, C2CD2L, TRAJ35, CHST4, KLK4, HECW1, MTRES1, SNX3, ENSG00000279369, RPL21P42, DDIAS, NYAP1, ZSWIM6,
ABCD4, PLCH1, EZR-AS1, KMT2A, RNASEL, FAM162A, ARFRP1, CHTOP, ERMARD, FBXO36, LINC02248, LINC01164, SH3BP2, AL118558.3, MAPK8IP2, ENSG00000249996, CIRBP, LINC02800, BNIP3P19, ENSG00000234556, SHC4, ENSG00000215440, LINC01779, SGTA, KLHL25P1,
NFATC4, AC135279.4, ENSG00000270249, ZNF541, ENSG00000235813, ENSG00000249245, TLR7, MIR1205, ENSG00000262962, WASL-DT, NAP1L3, DYNC1LI2-DT, TCF20, ENSG00000235189, CSMD1, NCKIPSD, FKBP11, AP001453.1, LINC00682, MTMR8, GYPA, AL355075.3, GRIN2C, MIR30C1, LINC00656,
ADGRB3, TNS2, ENSG00000226261, LOC124904535, LRCH3, ENSG00000267178, ENSG00000262302, HRH2, RN7SKP193, ENSG00000226522, KRT79, HLA-DMB, MUC12, LINC01260, SACK1D, UBXN10, MFF-DT, LRIG3-DT, TMEM210, EXOC3L2, ACTR6, ABCD3, LRR1, ZDHHC23, BICRA,
BOLA3, GDF9, AC068418.1, TCF15, AC142472.1, SESTD1, TLCD4, SAG, CYP7B1, ENSG00000257545, ENSG00000226864, EMC1, ENSG00000196085, ENSG00000224312, AC112219.2, PIGX, WASHC2A, FZD2, AAR2, C6orf118, MIR124-1HG, SCNN1G, TRAF4, ACVR2A, MYH6,
GRIN1, SIL1, SHROOM1, DEF6, LZTR1, ZFP42, ZSWIM4, NUP107, AL353651.1, ENSG00000236164, ENSG00000258970, ENSG00000257199, RPP38, CLTB, MPC2, MATN2, ERP44, ANKRD20A5P, NOP2, TWIST2, BABAM2, AC020978.5, ZNF385D-AS2, ACACB, RUNDC1,
C12orf43, RAB11A, IGHJ2, SLC12A5, ZBTB9, GPLD1, ENSG00000272721, H4C4, TNFSF13B, TRBV12-4, IPO8, ENSG00000283138, PPA2, MIR378B, MIR3612, ENSG00000205424, AC091493.1, ENSG00000280229, BDH2, ENSG00000280571, SLC9D1, ENSG00000249240, KIF5C, FFAR2, SARM1,
ENSG00000229228, TOR1B, TMEM176A, GIT2, MIR129-2, ENSG00000263212, IQCN, ANKRD6, POMZP3, C11orf97, COL9A3, NOC2L, AC087521.3, TRPV3, P4HA3-AS1, RBM12B-DT, TOX, RPL8P4, GSTZ1, LOC101927609, BAZ1B, NFYC, CA11, GATD1, BX284656.1,
EID3, FOXQ1, IL6, CARMIL2, ENSG00000270316, NAB2, PRELID3BP5, PKLR, ANXA8L1, RMDN2, ADAM6, ENSG00000233410, TNKS2, LINC01134, DECR1, ENSG00000233236, SATB2-AS1, CALR, GABPA, AL353747.2, KANK4, FOXL2NB, RPL7P29, ENSG00000269580, DDX19B,
HTR3D, MIR4790, RPL34P18, CCK, BLOC1S3, ENSG00000261239, TUBA8, ANGPTL6, RTL8C, HECTD4, ENSG00000227080, H2BC10, ENSG00000259370, ENSG00000267048, LOC124900886, ATG101, AC108488.1, HES2, NRARP, TEX53, ENSG00000254255, MIR9-1HG, PRR5L, ZBTB11-AS1, IGKV6D-41,
BBS2, AC009133.4, AC040934.1, ENSG00000265469, ALG9, ENSG00000196096, CYP51A1-AS1, PGPEP1, RNF113B, RNU6-554P, ENSG00000279296, ENSG00000274114, SCMH1, PCAT7, SLC35F4, ENSG00000260352, NIFK, CYP2A7, PANK1-AS1, AC002091.1, CBX5, ENSG00000224555, LTN1, ENSG00000229715, CPVL,
LRRC37A7P, GAPDHP22, LOC101928295, LINC01352, MIR7111, ATXN7L3, RBM41, ENSG00000259286, ZGPAT, STAT3, LINC01913, EDF1, SDC3, ENSG00000259404, ENSG00000259300, LOC124900554, CAAP1, TJP1, CR2, ENSG00000271490, RNU6-566P, ENSG00000250678, PDE3A, DUSP5, ENSG00000185168,
SLC18A2, AL157414.1, MDP1, PPP3CB-AS1, KCNC4, CCDC187, ENSG00000249311, SLC67A1-AS, ENSG00000272523, GNA11, AC110285.4, CINP, DTX4, SPC24, PPP1R3G, MAP3K9-DT, ENSG00000279259, LOC100421259, KDM5A, FHL3, ECH1, ENSG00000281039, ENSG00000243498, GLDN, HEXD,
WRAP73, BLTP3B, TARBP1, QNG1, ANKRD36, CPNE6, DDX1, VN1R2, GID8, ENSG00000270982, TXNDC9, C11orf65, PI4K2A, LOC101928708, RAB2B, KIRREL3, ANKRD13B, AC022144.1, MORN5, CCKBR, SERHL2, NKAP, RNU6-997P, ABCA15P, ZBTB46,
RNA5SP123, MIR1284, LOC101928335, ENSG00000258826, BMS1, COQ5, CST3, ENSG00000244009, MACC1, ENSG00000255819, KANSL1-AS1, CA7, RNA5SP354, RRM1, SNORD71, CAPN8, ENSG00000259424, BAHD1, USP34-DT, SRGAP3-AS4, BLOC1S4, RNU6-293P, AC011483.1, KIAA0232, PPP3CA-DT,
ENSG00000273106, CASTOR1, CCL26, GEMIN2, RMP24, ENSG00000261645, ENSG00000279212, ENSG00000226043, PDGFC, YME1L1, ALG1L11P, LPAR3, POLE4, DDX11L10, AC243965.2, CD247, FOXL1, HLA-F-AS1, ERCC6L2, OSGEPL1, SMARCC1, RPL7AP83, TRGV1, ARID5B, C17orf75,
MIR4276, AP002360.2, ARHGAP18, AC136475.5, SEPTIN9, CD9, AC022098.4, UBE2Q2P6, LINC02983, LINC02506, STRIP2, C5AR1, AC005609.4, POLRMTP1, CIBAR2, ARMC3, LAPTM4A, LY96, ENSG00000228590, ENSG00000267581, RANGRF, KBTBD8, COX8CP1, CDK15, IRX4,
RNA5SP283, LACTB2-AS1, ENSG00000223398, LOC105372969, FOXF2-DT, GALNT18, MSLNL, EGR1, ABT1, TGFB3, AC016700.3, ENSG00000251550, SULF1, ENSG00000266086, RPS5P2, ENSG00000226212, BCL2L10, H2AC7, TFAP4, ENSG00000250602, MLLT3, PRKAG2, SLC25A27, ENSG00000186369, UBE2T,
AC007497.1, MYEF2, MEMO1P4, ENSG00000232054, DUSP21, LOC100419318, FBXO42, ENSG00000215023, ZNF75A, RNA5SP432, CDV3, HAND1, CRYZL1, RPS5P4, MAPDA, ENSG00000233860, THBS4, ZNF724, IHO1, ATN1, AP001198.2, FBXO10, ZFX-AS1, PIP4K2A, AC023302.1,
ENSG00000258957, AC113608.2, FH, BMP2K, AL365356.3, ENSG00000267477, SP5, AC002310.2, CCL2, LINC02532, P2RX5-TAX1BP3, MCEE, LZTS3, C12orf42, ERVE-5, SLC8B1, AC104389.5, TERB1, NAV2-AS3, SYT5, TCF3, RPL7, CFAP91, USP8, NPEPPSP1,
AC012313.7, ENSG00000260338, FEM1C, CDKN2A, ODF4, DDOST, MCCC1, DNAJC2, RNVU1-23, RAET1G, PANK1, ENSG00000267312, RNU6-323P, GAB4, ENSG00000257327, ACP6, AC010485.1, PCNAP4, ARID3B, GPS1, SVIL-AS1, PLEKHG2, CAMK2N2, YBX2, LRP5,
KCNH5, LINC00928, LYAR, GRPR, SNRNP200, ENSG00000229388, AL109811.4, NPTXR, MIR4449, RNA5SP357, POLR1B, ENSG00000259632, ZNF776, ENSG00000242797, FAM228B, CCDC80, WDR49, ALKBH8, LRRC70, ANKRD54, ANKRD20A8P, AL442128.2, RPL17P33, AC003988.1, ENSG00000224040,
ENSG00000279524, AC130710.1, PITPNM3, ENSG00000177337, ENSG00000266955, CWH43, S100A16, DMWD, EEF1AKMT1, TPCN2, TLCD2, MMP14, CLVS2, SNIP1, PUM2, SH3D19, LOC105371762, AC126773.6, ENSG00000241383, AC012150.2, CIC, HCG20, ENSG00000270896, UCHL5, MT1A,
MT-TK, ENSG00000215483, COX5A, C3orf70, HOOK2, MIR99AHG, DKK2-AS2, NKX2-5, SMCR8, MIR145, PTPN9, PNN, ARNT2-DT, TYRO3, TGILR, ENSG00000282975, AC134978.1, ENSG00000228274, ZNF134, LOC285638, AKAP9, ENSG00000272086, ENSG00000257137, ENSG00000235408, AC027088.1,
KRABD1, ZDHHC3, RN7SL380P, ENSG00000267282, NKRF, TNRC6C-AS1, DCN, LINC02734, MED6, NOP53-AS1, CFAP99, DPYSL4, CAP1P2, TACC3, IFT74-AS1, IGLVVII-41-1, GANC, ENSG00000258989, ZNF496, STRADB, BUD13-DT, LGALS3BP, RSBN1, ENSG00000270578, EIF4G1,
ZNF225-AS1, AL049775.2, SLC25A16, U47924.1, TECTB, TRABD2B, SRRM2-AS1, LOC105371899, RNU4ATAC18P, ZNF273, NCOA3, MEGF9, RCN3, UFSP2, STAT2, ENSG00000235997, TRAPPC6B, ENSG00000250654, CEP290, CRHR2, ENSG00000223475, OPA1, ALPK1, HTR3A, SORD,
TMEM168, EYA1, KCND3-IT1, RNVU1-6, CYB561A3, HDAC9, WARS2-AS1, GMNC, ENSG00000225762, GAS1RR, IGFBP3, GBA1LP, PSMG4, CTC1, ST8SIA6-AS1, MFSD2A, ELL, AC010980.1, HMGN5, ENSG00000257830, ENSG00000267334, DDX19A-DT, RREB1, AC008808.2, OIP5,
RN7SKP263, DIAPH2-AS1, SUMF2, SMARCA4, TMEM109, ARV1, AL157904.1, NOP14, FLOT1, ACTA1, RPS13P7, MYADM, AL162311.3, VASP, TRIM21, PRRX2-AS1, ARMC10, PNPLA5, SLC25A14, AC093732.1, CCDC82, GJD4-AS1, NOLC1, PACSIN2, NDUFAF8,
AP001496.2, YIPF1, CUL7, CARM1, NAPB, EXOSC3, UGT1A11P, DBX2, ARFGAP3, ENSG00000268869, DVL2, ENSG00000262587, LOC124905013, AC092143.2, MRC2, C14orf119, ENSG00000264345, WIPI1, IRF8, ADAM8, ENSG00000250039, VSNL1, ZCWPW1, GALNTL6, ENSG00000241622,
ENSG00000258793, NUDCD3, PYURF, FAM53B, SHROOM4, INHBA-AS1, AL137224.1, UROC1, LPAR5, AC083801.2, COA1, SRD5A1, ENSG00000223774, ZNF385B, ZNF17, AC069213.1, CALD1, RPS20P25, CMTM3, PDE1B, DGCR6L, CDC37, ENSG00000280177, ENSG00000270605, USP28,
TUBGCP6, TFG, LOC124903372, AC010320.3, ENSG00000263293, ENSG00000268858, PPM1A, LINC01902, AL359532.1, ENSG00000234569, ENSG00000272170, SLC15A1, EPIC1, RASGEF1A, HEATR5B, AMT, TSSK3, TMEM80, NSUN7, ENSG00000249372, TMEM51, TRIM47, LINC00687, TREH, LGALS7,
AVPR2, BICD1, GUF1, IQCJ, IMPA1, TMEM117, PRXL2B, DNAH11, LEFTY2, KLHDC1, ENSG00000263369, CERKL, IFNAR2-IL10RB, METTL17, RNU1-2, ENSG00000214289, AC008035.1, SNHG32, ATG10, ENTPD2, MIR7-2, DCDC1, UBAP2, SLF1, AC106820.4,
LOC100422687, ENSG00000224311, AC024132.1, PSMB6, GPR88, EDNRA, AL354919.2, NOXA1, LDLRAD4-AS3, ENSG00000279879, RPL9, ENSG00000253445, LINC02540, NICN1, PXK, CLIP2, MIR3177, NAP1L5P1, AC091182.2, LOC101928924, TREX2, TTC23L, ENSG00000188185, KRT8P41, B4GALT7,
ENSG00000280217, ZNF439, ENSG00000279930, EXT2, HSPB2-C11orf52, C3orf49, LINC01224, SEM1, C21orf58, MYO3A, HR, AK5, OPRM1, ZNF160, WASF3, MCMDC2, MMD2, AL031710.2, METTL18, SLC7A2, SGF29, PPP1R16A, LINC01856, LINC02213, SLC12A1,
ENSG00000267348, POLR2J, AC005100.1, HTR5BP, VEPH1, CTAGE1, STAC2, FBXO11, PMF1-BGLAP, RNU1-19P, ABCG8, ENSG00000254973, TRMT61B, GBP4, SNORA17A, Z83851.1, EARS2, SKOR1, NOS3, MACROH2A1, CSRNP3, LOC124900291, GCSAML, RPL21P12, ENSG00000279886,
IGSF1, ENSG00000257725, CLOCK, AC027290.1, PPP6C, ZNF506, NFIA-AS1, SNORD49A, XIRP2, MYL12B, AL008721.1, LRRTM2, ENSG00000232947, VPS26BP1, SPSB1, TMEM178B, RAMP1, C12orf60, SLC25A36, ENSG00000242911, ENSG00000200304, ENSG00000213888, HCLS1, RBM8A, DCBLD1,
ENSG00000258677, PDLIM7, CCDC171, CD44-DT, LOC124907880, SOWAHCP5, CYP4B1, LINC02777, TRIM59, TGFBR2, RNU6-758P, RAB9A, ENSG00000279137, EDAR, LINC01816, PTPRJ, SLC4A10, ELOVL2-AS1, ENSG00000184012, MIR550A1, ENSG00000233929, AC027343.1, AC007220.1, NRG4, AC004830.2,
GAPDHP49, HCCS-DT, PNOC, LOC107986277, TNFSF14, DOK7, NANS, SH3BGR, LINC00460, KDM8, LINC01648, ENSG00000232549, KRT7-AS, ENSG00000231534, RPTOR, TEX10, AC145207.2, AC006974.2, ARHGEF25, AC008403.3, ENSG00000237193, DNAAF10, HSPA2-AS1, ENSG00000116957, SYNDIG1,
ENSG00000233806, ART3, EIF6, KRT78, ENSG00000258380, PRNT, MIR4466, ENSG00000223349, ENSG00000268784, KRT19, NHSL2, RNF223, LINC02644, RPLP2P4, AL137024.1, PTPRE, KCNMB2, AC004231.3, KLHL6-AS1, OCIAD1, VPS28, C2, COPS8, THSD1, MT-CYB,
SIAH2, RNU7-169P, ALDH18A1, ECEL1P2, RANBP10, DLL1, LOC102724877, FEZ2, ST20-MTHFS, WASL, UBQLN4, CTRB1, ENSG00000282897, CD163, FCRLA, C11orf52, DRAXIN, C15orf61, KCTD9, MAG, HRC, ANO1, ENSG00000264575, NCF2, MIR154,
CCDC194, CABIN1, UBE2Q2P7, LONP1, BHLHE40, KRTAP5-14P, ENSG00000252839, AC022966.1, WNT3A, ENSG00000278234, MPIG6B, PHPT1, ENSG00000249519, LINC01585, PALS2, ENSG00000265451, MYO1E, AC011586.1, GSDMC, TRIM34, SIX3, KRT40, LINC02205, TNFRSF18, SMIM10L2B,
ENSG00000225992, TNKS, ID2, AC007485.1, ECI1, HSD17B1, ENSG00000233190, TREML2, NFATC2IP, B3GALT5-AS1, LONRF2, OAS3, ENSG00000259712, KDELR2, API5, PMM1, ATF7, ZNF396, AL358334.3, SSTR2, RNU6-579P, CD83, ENSG00000258529, AC093523.1, ENSG00000188707,
TRAJ2, OCA2, ITPRID2, TCF7L1-IT1, ZNF90, TMEM18, TOP3B, NCOR1, MYLK3, FBXO22, AC011445.2, ENSG00000260342, TSPOAP1, RNF225, AL512380.1, NEDD1, ABHD17B, MIR4471, ENSG00000264216, LOC105376350, SPIN2B, ENSG00000280537, NOB1, ENSG00000259692, KCNAB1,
PNPLA6, LRP12, LSM2, RPL21P122, MPC1, RAB6B, REL-DT, LOC283038, LINC01569, PARVG, ENSG00000228238, ZBED3, ENSG00000262560, AP001160.2, ENSG00000223847, ENSG00000239899, AL596244.1, PLA2G4D, STK4-DT, WDSUB1, ENSG00000269476, PDPN, TPMT, ENSG00000239500, ENSG00000260724,
ZDHHC8BP, MTOR, CCDC3, SLC49A3, ENSG00000229858, MIR1289-2, SHISA2, ADCY9, ZNF316, AL513190.1, ENSG00000216624, AC011477.3, AC009163.6, ENSG00000228918, ENSG00000280057, ENSG00000224441, LIN28B, GGACT, GPR179, ZFHX4, ENSG00000248740, ENSG00000260103, PEPD, ARLNC1, COMMD7,
ENSG00000249249, CHRM1-AS1, SEC14L5, SNRNP70, RGS14, CCNYL7, USHBP1, CLNK, MIRLET7A2, AC025280.1, C17orf67, HSD17B14, ENSG00000130703, AC105206.1, MC5R, PSMB10, STX1A, AC012409.4, SNX11, NRL, UAP1, TMEM65, ENSG00000266312, SRP72, ERGIC3,
ENSG00000269749, MEX3D, RN7SKP252, GPBP1, BRINP3-DT, AC008060.4, RAF1, SPOCK2, BARX2, CDC123, THRA, CD300C, EPG5, MUC20, ADPRS, SLC25A32, KCNQ5, RN7SKP91, AC093334.1, MALT1-AS1, VIPR1, AC005546.1, RPS6P17, CD53, ENSG00000196605,
VIL1, NCAM2, MEX3B, AC020658.5, MIR6821, SRPK3, METTL16, XRCC4, AL133372.3, ENSG00000257221, MIR216A, BOLA2P3, ITM2BP1, ZNF561-AS1, AL008719.1, MED28P6, PTAFR, C2CD4C, MIR924HG, TMEM129, CDC42BPB, TMPRSS11CP, ANKRD12, ANO7, ZGRF1,
CYP7A1, ENSG00000245958, SLFNL1, TMEM63B, BRD7P2, VASH2, DENND11, FAM20A, LIF-AS2, AC011840.3, ERCC4, GMNN, ENSG00000280890, AFP, ENSG00000276302, C10orf88B, MIR548AS, TBC1D20, DMRTA2, MAP2K2, MYOT, RAC2, RSU1, FBXO15, RBM26,
AC011481.1, AC016737.2, ASB5, ACSBG1, AC113398.2, AC007491.1, INSIG1-DT, TENM4-AS1, RPL27P11, ISLR2, CCL24, PLXND1, CCDC191, PAQR3, POLD4, PDCD2L, UBXN4, NT5E, ZNF33B, MAPK13, PPP3CC, GLP1R, CNTNAP3B, PLSCR1, AL731577.2,
ENSG00000281613, GNG5, ZNF771, KLF16, ALG13, SPOCD1, FOXO4, ENSG00000228928, LOXHD1, NFASC, ERVMER34-1, ENSG00000270874, FAIM, AC008731.1, DDX52, LIN7A, ZBTB7C, MRPL27, CLN3, AP1S3, ICE1, ZNF395, PCGF2, SCARA5, KMO,
ENSG00000267191, MTERF1, GSDMA, AC104985.2, LINC00689, SYT11, DCX, SMS, CATSPER2P1, FRMD4A, H2AC16, MIR4522, PCGF6, SSBP3P5, LOC124900430, AC091212.1, CDC20-DT, SNORA47, IER3IP1, ENSG00000211676, UBE3A, CLCC1, SNORD58A, CAV2, DNAJB4,
ANKRA2, STMN2, PRORP, AL136301.1, TNC, AC068643.1, ENSG00000214975, CATSPERT, ENSG00000270371, PAFAH1B2, PRTN3, ZNF26, PSD2, TMX4, MIR4757, SLC4A3, TRAPPC6A, NAAA, IL17RE, RNA5SP89, ANKRD42-DT, ANKRD23, KIF13A, MATN1, RTF1,
AC004233.2, ENSG00000236021, ENSG00000266522, HAPSTR2, ENSG00000264458, LINC02102, ENSG00000217041, PLAT, HIC1, LSM10, AC006157.1, AL392046.1, AC013549.3, LINC02981, ENSG00000260657, ENSG00000256221, CLPX, CCDC152, AKR1B1, MAN2A1, NFX1, BORA, SNAP91, PLBD1, VTA1,
C11orf71, FAT1, MIR1286, CXCL1, TAOK3, TNFAIP2, KIZ, AC106820.3, PABPC4, AL035404.2, RPL22L1, ENSG00000273244, DTD1, PRMT3, KCNG4, ENSG00000255267, WNT7A, GADL1, ARAP3, ENSG00000188828, ARMS2, SLC1A4, SYCE1L, SACK1H, MIS12,
ENSG00000248092, ENSG00000258595, LZIC, AC099329.2, SACK1C, AC100801.1, ENSG00000277757, ENSG00000267990, ENSG00000224459, DHCR7, ENSG00000279693, RBM20, SH3PXD2B, CACYBP, FAM169BP, HTR6, LATS2, VPS29, TRIOBP, NAA80, LOC105370941, OXA1L, GAPDHP74, ENSG00000277269, ENAM,
SLC37A3, AC012508.1, FAM171B, NLRP11, RRP9, CRTC3, ENSG00000248503, AL160006.1, PLEKHA7, ENSG00000233044, DNAAF2, SLC35E1, LRP11, GALNT7, ERICH1, LINC01350, ZNF574, ENSG00000266913, PPP1R12A, MTA2, PCNP, NRDE2, ENSG00000225719, SNORA74, GPRC5A,
ENSG00000269019, UGT1A3, EHF, SMLR1, MBD6, ENSG00000228015, MPST, EMSY, GCNT2, RNU6-466P, GPI, ENSG00000244313, NPR3, LINC01805, IFT57, ENSG00000225938, LOC124900247, RBX1, SLC9C2, AC123595.1, CEP72, RTN4RL2, ENSG00000240216, MRPL42, AKAP6,
AP000553.2, ENSG00000280211, ENSG00000265028, APBA2, KYNU, AC010205.1, ROBO2, LOC100533706, ISM2, OTOA, IGLV3-22, ATG7, RPL21P1, KIAA1191, ENSG00000229666, RIOK1, ENSG00000263154, DOC2B, ENSG00000280778, TKT, ENSG00000237646, ENSG00000262660, MIR5696, CD3D, AC108868.2,
ENSG00000233352, RELCH, PTPN1, YWHAQ, WNT1, LINC02593, ARHGAP9, SLC60A2P1, IRAK4, NOC3L, TPRXL, RASSF1, METTL2B, CEP97, SNORD38B, RNU7-194P, MVD, DMRT3, ABHD17A, TRIM46, CXCL14, IGFBP5, AL512506.1, LRRC73, PTGIR,
PPP2R5A, ODAPH, RNF222, GCH1, PADI1, BRK1, PAGE1, SPACA6, SV2C, ENSG00000234174, COCH-AS1, FOXN1, GPATCH8, ENSG00000269514, ANKRD13D, ENSG00000231584, MAP2, TFPI, LOC107985532, AL121987.1, KIF21B, ZDHHC12, CGGBP1, ENSG00000230910, AC009093.4,
SEPTIN11, EPCIP-AS1, SLC25A6, AC027373.1, LOC100132659, EPGN, MIR193BHG, NFKB1, ELMOD3, RNU6-1309P, LGALS2, NDUFB8, NEK6, SLC30A3, SPTSSB, AC084262.1, SNORD26, PSMA8, GREP1, AC138904.3, GSN, CCR2, LOC101928855, TSC22D1-AS1, Z97653.1,
LRRC37A5P, PLA2G3, AC104564.2, STIL, AL356299.2, LARP6, SSPOP, ALDH3A1, TTC3-AS1, TIAF1, ZNF607, RFX6, ENSG00000230565, C8orf34, MTA1, ENSG00000261071, HOXA6, PIK3AP1, AP000424.2, RHBDF1, ENSG00000277611, TTC39A, AL139124.1, ARHGEF26-AS1, SLC25A29,
FRMD6-AS1, LINC02742, AC108472.1, TMCC1, PHF19, ENSG00000234521, PNMA8B, ACSM5, ENSG00000181135, NENFP3, ENSG00000273721, MTX3, IGHV7-81, ENSG00000233723, CUL2, HSPD1P12, USP46-DT, GPRC5C, SCNN1D, AC105219.2, AMDHD2, XRCC3, RBM46, AGTR1, TXNDC17,
AL606468.1, PMEL, AC064836.3, BPGM, ENSG00000200084, LINC00485, CYP27B1, DYRK2, ZDHHC1P1, ENSG00000262691, ANKRD62P1, ZNF384, TUBGCP4, HSPA12B, AC105265.4, ENSG00000245330, PARPBP, ARHGAP8, MBOAT1, MAF, ZNF766, MS4A4A, LINC02762, MYH9, H3C6,
AL117332.1, GTF2A2, NTRK1, ANGPT2, CEDORA, AC012358.3, PSMD11, BRAF, SOX18, CIAO1, ENSG00000279069, LOC101929536, RN7SKP58, IARS2, KCNK12, CCT6P3, LINC00605, ENSG00000237094, AP001372.1, AC025442.1, VIRMA-DT, CHMP1B, NUCB2, ZNF234, ARHGEF39,
LDLRAD4, LINC03107, MAPKAPK3, NFKBIB, NAT8, MTIF2, ENSG00000260420, PGLYRP4, AP5S1, SLC28A2-AS1, AC010307.3, TAF9B, CDKN2C, FZD6, MIR1225, SALL1, HLA-V, AC011352.1, LMNTD2-AS1, DUS3L, AP2A2, TCIM, ENSG00000259826, SNX32, WDR44,
RAB9B, ITM2C, PEX11B, LYSMD1, ZNRF1, MIR4307HG, HSP90B2P, GUCY1A1, LETM2, CCL27, CDH11, CCDC15, MEF2D, SHPK, ZNF780B, ENSG00000175604, ZNF551, ZSCAN5A-AS1, AP000842.1, CELP, TNNC1, ENSG00000271361, ENSG00000278388, ARHGEF40, ENSG00000283679,
RO60, AC104564.5, TMEM50A, ENSG00000264431, KBTBD6, PCDH11X, AC015967.1, AC113189.1, CDCP1, SLC61A1, TOX2, SLC50A1, MIR3649, BHLHA15, NOTCH2, IFITM3, WLS, C1orf210, TNFSF12, BRPF1, VPS37C, LINC02547, AC107373.2, RNF26, AC005537.1,
ENSG00000248408, EDC4, RNF32-DT, INTU, TMEM229B, NDUFAF1, HRAT17, PDZD2, SERPINB6, TBCEL, TOMM6, MRPS9-AS1, LRRC77P, LOC124901409, SNX12, MS4A15, AC008507.2, THUMPD3-AS1, FOXD3-AS1, ENSG00000226074, NBPF9, SIPA1L1-AS1, NOL11, ENSG00000256248, NTN1,
GNAT1, ENSG00000204709, RPS9P3, DDAH1, TRUB2, ENSG00000278865, ENSG00000283321, CLEC16A, MND1, UBR2, INAVA, SERTAD1, ENSG00000256861, ACADL, PIERCE2, BRMS1L, RAB24, SPTBN2, PHF11, AL132801.1, ENSG00000280331, ENSG00000258010, ENSG00000180803, ENSG00000260624, KCNT1,
ZDHHC7, MGC16275, LYRM9, MIR6828, METTL25B, ENSG00000261864, ZNF226, TNFSF15, ENSG00000259467, ENSG00000235501, PIK3CD-AS1, PPP1R42, UBE2V1P4, SLK, GPR6, ENSG00000232298, MSX1, UBE2L3, CETN2, GPR65, ERFL, RBM44, ZNF813, TTLL13, RN7SKP233,
ZNF687-AS1, ENSG00000253428, CAPSL, NMT2, PINX1, CLVS1, KISS1R, HEXA, CREB1, NFAT5, DRAM1, PCK1, ABCG5, DEPTOR, GIGYF1, RNU6-29P, AF111169.2, ENSG00000229140, ASCC2, LINC02941, NACA, CHPF, C4orf51, FUCA1, ENSG00000257489,
LOC93463, ENSG00000205105, RTP3, ZNF654, SCD, DBF4B, TAF1, KIF3A, SCAMP4, VIRMA, AC015802.4, DERL1, RN7SL107P, PLPP3, LINC01888, EMSY-DT, AC011498.1, ANKRD29, NCDN, CARS2, FYCO1, ADSS1, CR559946.2, FUT7, SMIM5,
ENSG00000174840, ENSG00000218180, PANK3, PAICS, SCRIB, AL358790.1, SNORD16, EPPK1, SEC63, FAM86GP, ENSG00000258689, AC006116.5, SAAL1, ENSG00000273015, DHX30, CLDN22, GLIS2, ANAPC4, ZNF876P, AL513122.2, NSUN4, ENSG00000279842, AC026785.3, GLYAT, PROCA1,
UTP23, FAM184A, GNAS, BHLHE22, ZNF397, CFAP221, MED28-DT, CARNS1, SNORD4B, RNF175, MAGOH, RPL39L, RGS7BP, FBXW11, ENSG00000271853, LOC124901990, ENSG00000280152, FBXO27, RMDN1, APOOL, PHYHIPL, SCRN1, PTCD2, AL596188.1, LINC02454,
MCOLN1, SLC71A3P, ENSG00000203441, ZBED8L, PRMT2IP, DOHH, TOMM5, UBE3B, AC012574.1, ZFP3, TEX15, TG, TMED10, ZNF639, VESTAR, TAF5, CKAP2-DT, ENSG00000267110, ENSG00000233871, LENG8, AC087477.5, ZNF696, ENSG00000244239, ENSG00000231310, GPRC5B,
SDC1, ARHGEF10, ENSG00000228839, TMCO2, FARSB, AC135166.1, FOXD1, COXFA4, MT-TW, AC024361.3, TMEM246-AS1, ENSG00000278938, GPR108, ENSG00000225521, AC016252.1, MIR1256, VCF1, ATAD3B, EML1, TMEM38A, ZDHHC17, METTL8, LOC124902847, SNORA44, FBLN7,
AC024267.6, ELL2, AC087388.1, FBXO28, GPR89P, ZNF702P, AC145124.1, ENSG00000279123, MT1M, SPRY1, AC027307.3, NCK1-DT, MYO16, RNF187, ENSG00000255073, FBXL20, UPB1, PTK7, CWC15, KIF7, AC025539.1, LLPH, RTL8B, C1GALT1C1, DDN,
ENSG00000267396, IL7R, CLHC1, RNA5SP44, RNF213, MECOM, PYROXD2, CD70, TRIM65, YPEL4, CALHM2, TMEM200B, ENSG00000272162, BSG, MIR5011, ZNF750, THTPA, RNF25, AQP4-AS1, ENSG00000267375, CCDC28A-AS1, LINC01116, ENSG00000216331, AC244453.1, EIF2AK4,
KRTAP13-3, CAGE1, MARCHF10, ENSG00000255257, PDP1, AC136475.7, AKT3, RNU4-76P, AP003064.1, FAM204A, ACTN2, KRTAP4-4, MAP2K5-DT, GABRG1, RNU2-64P, MEMO1, ENSG00000248949, NUMA1-AS1, ITLN2, HELB, ENSG00000223117, ALCAM, MAP3K15, SOWAHD, SH2D2A,
SLX4, CDC6, LINC01287, CPZ, E2F8, IKZF2, RBM19, CAD, SMCO1, XPNPEP3, ENSG00000213509, ENSG00000237138, SSR3, ENSG00000244627, GLRX3, LINC02982, ENSG00000262001, ELP6, SEMA4F, ENSG00000271918, ANKRD10, RNASEK, LINC01036, LINC01235, ENSG00000253954,
TRBJ2-7, ADAP2, ENSG00000237637, RSAD2, AC034187.1, ENSG00000264538, TARS1, RASSF1-AS1, GFPT2, SERTAD3-AS1, VAMP5, AL121790.2, SPON2, RBMX, FAXDC2, ENSG00000283224, SLC12A9, ENSG00000279396, NUDT5, ENSG00000253919, PSG5, AC073046.1, MIR4514, AC010536.2, ENSG00000213032,
ENSG00000251680, RPS25, SOWAHC, MSH2, STAM-DT, CALM2, EBLN3P, RBM33-DT, CTSO, RBM11, TXNDC5, CXorf38, SLC3A2, PRKCI, COL27A1, MRPL34, AP001893.3, AC108449.3, CLDN1, DHRS7C, PAAF1, BFSP1, GPX8, GNPAT, NSUN6,
STEAP2-AS1, ENSG00000283155, GPSM3, BRPF3, ENSG00000258082, ENSG00000254483, AGPAT5, CEP19, AP000640.1, CCDC85A, MAU2, AC100778.3, WRAP53, SETD6, RPL7AP81, CEP120, BRD1, EMC8, AC079834.2, MYO1C, TPD52L3, OTUD3, ENSG00000279045, ENSG00000253429, ATG3,
ENSG00000279086, PIGK, NDUFV1-DT, TMEM106B, HECA, GAPT, ENSG00000275033, MED12L, ENSG00000228161, SLC38A7, MICA, HMGA2-AS1, SLC39A4, FAM43A, AC025259.1, MRGPRF-AS1, MEOX2, AC104823.1, SLC9B2, RAD51, GALNT6, ENSG00000242198, COX6CP5, PCSK4, ITGA9-AS1,
BCO2, RNF144B, C16orf95-DT, ADH7, AC018653.3, ENSG00000257155, ETFB, CCNP, COLQ, KCP, AC005837.4, ZNF528-AS1, LINC01409, FES, TMEM271, AGFG1, CYP2S1, TRPV4, LINC00954, PGRMC2, ENSG00000217801, DNAJC17, ENSG00000199883, AC080129.1, CFAP418,
PCNA, SLC38A9, PPCS, AGAP1-IT1, PRSS2, LINC01132, MIR4508, EHBP1, MAB21L2, BCOR, ENSG00000279900, CNPY4, RIPPLY2, ZSCAN2, ENSG00000214999, UBAC2, LYSMD4, HPR, ENSG00000229282, ENSG00000236712, SOX21, FBXL15, ENSG00000242136, GMFB, RNU6-1028P,
CDHR3, ATOH7, MIR22HG, DUOXA1, AC104532.2, PPP3R1, LINC02643, BTC, RNU4-41P, MPP4, ZNF302, LINC00052, ANO10, ENSG00000249141, EN2, ENSG00000253234, ACAP1, CNOT6, UBXN7-AS1, ANKDD1A, ARHGAP17, NUDT1, ENSG00000132204, AC026471.5, PPM1N,
FBLN1, MDFIC, DNAJC13, APOL3, AL355112.1, CAPN10, MMP9, MYCN, ATP5PF, KIAA1671, LGALS8-AS1, AC007663.4, RNU7-35P, MRE11, MROH5, ENSG00000270090, PPA1, MBLAC2, EPHB3, RN7SL3, AF124730.1, LINC02105, ENSG00000237073, LINC01376, APCDD1L,
FA2H, EVL, LOC105372753, BMP7, CGAS, LURAP1L, ENSG00000257135, UPRT, TOR1AIP2, ZNF589, RIC3-DT, SCGB2A2, DNAJC21, MYO5C, AL139193.1, KDM1A, ENSG00000172014, ENSG00000258752, RN7SL211P, COX6CP7, POLQ, AC024909.1, ENSG00000262703, CCDC14, TM9SF4,
MECR, PRDX5, ENSG00000268889, AC004023.1, SLC30A10, NFKBIA, UNC5B-AS1, OSBP, ZFP30, CLDND1-AS1, AC022146.2, LINC00974, CYP3A5, ENSG00000176124, STAR, NACAD, MIR4513, ENSG00000223559, SLC25A43, MOB1B, CEACAM1, PRKAR2A-AS1, SLIRP-OT1, ENSG00000259280, IRAK1,
ARPP21-AS1, WIPF1-AS1, CSPG5, AC009630.3, ENSG00000233547, RSPO3, LIMK1, LINC02403, TMTC1, RNU2-4P, ST7L, HAX1, ENSG00000251670, RHBG, ALKBH7, CPNE7, ASAP1, AC006372.2, NR1H2, RAB2A, LIMS1-AS1, CKAP5, ATL2, RNVU1-22, EEFSEC,
ANXA6, RPL19P14, CHURC1-FNTB, NDST1, DHRS2, EID1, MTHFS, MIR210HG, PAFAH1B3, RNU6-1324P, ENSG00000248996, TRNAU1AP, AK4, FER1L6-AS1, MIR1245B, NDC1, CDK13, ENSG00000181741, DMTN, PRPS1, SNORD101, ENSG00000276397, SLC39A1, GPRACR, AC034102.6,
AL049629.1, RPP21, CHCHD3, CFAP418-AS1, AGBL1, AC062039.1, LOC124902769, TRAJ28, SOX9-AS1, CRABP2, AC006058.3, ENSG00000237728, TIGD4, MUS81, MIR3680-1, ENSG00000268279, ARL5A, ENSG00000228265, SLC35D1, ENSG00000280340, WIZ, SMYD3, SOX15, ENSG00000256349, KLK2,
USP6NL-AS1, FAM163B, AC009309.1, TRPC3, PAGE4, H3P42, DERL2, TSPAN31, BEND6, PKMP3, SNORD45B, AC017083.1, TMEM123, TSPAN33, UBE2N, HLA-L, FASN, ACY3, TUBA3D, RASSF4, AP3B1, AC092611.3, ENSG00000260483, KHDC1, AC063976.1,
MMAB, HCRTR1, CFAP263, LINC01919, FNTA, PRELID2, ENSG00000232756, LBP, TMEM154, SLX4IP, ENSG00000120709, KATNBL1, DOT1L-AS1, IGHV1-3, GAS7, PCED1B-AS1, C12orf57, PCIF1, PGM3, PUS10, ZUP1, CES1, AP002815.1, TMEM63A, CFAP20,
THAP2, CHST6, AC008264.2, HACD1, TAF11, ENSG00000279965, GSPT1, BCDIN3D-AS1, PCF11, ENSG00000251535, ENSG00000258748, ENSG00000279884, MCIDAS, GNAI1, NSD3, CAMK2D, NQO1-AS1, ENSG00000254557, ENSG00000256372, ENSG00000268581, NEK4, POLR1H, MYO1G, GNG13, LNCMB1,
ENSG00000232212, CDH13-AS2, YES1, ING2-DT, PLIN2, ENSG00000267402, AC080013.5, CXXC5-AS1, IER3, ACKR3, AFG2A, LRRC59, ROGDI, ENSG00000275981, RWDD1, LACTB, ENSG00000229585, GBA1, CST5, CLDN18, SPTLC2, DIRAS2, GLUD1P2, LGI1, AL807740.1,
CHM, ATP1B2, HEATR6, KLHL25, TMEM184A, MVP, IKBKB-DT, PCBP2, CDK6, GBGT1, PCDHA13, COL4A4, MIR4434, ENSG00000217862, ENSG00000263798, PIPOX, RNF224, SSBP4, BET1, ENSG00000266933, DEPDC5, ENSG00000226875, ZNF133, ENSG00000248334, CD81-AS1,
ST6GALNAC3, HLA-DPB1, UBTF, P4HA1, SYTL2, BHLHE23, EYS, LINC02902, OTOF, AP001062.2, EXD3, ENSG00000279504, SLC24A1, AL807752.3, CD37, NORAD, LY75-CD302, RPL38, ENSG00000243810, ID2-AS1, ZNF709, CELSR2, ENSG00000249967, NRP1, ENSG00000253105,
CDK2AP1, LINC01342, ADCY1, AC048341.2, RNPC3-DT, SNORA73A, AC105345.1, VPS26C, CEP70, ATXN7L1, FER1L4, AL162231.2, DNAJC25, ENSG00000267144, STIM2, RELT, LOC105373440, PARP2, ENSG00000159216, LINC02953, SLFN11, GLOD5, RABL2B, HDAC4-AS1, AC074327.1,
CYP1A1, KLHL18, ENSG00000274500, CC2D2A, IGFBP2, BMS1P4-AGAP5, CLEC2L, BORCS5, ENSG00000235237, RINL, CALCR, ENSG00000230313, SMO, TIMM8B, AC022613.2, UBE2Q2P1, AC092336.1, ZNF844, CHD5, FRYL, CCM2L, CARD9, SPINT1, LNC-RHL1, NALT1,
AP006333.1, KCTD7, CROCCP3, PTRH1, SYT16, RNU6-1213P, PJA1, TMEM40, ENSG00000273142, DUS4L, AP000355.1, SCGB1C2, IGLV2-8, LINC01426, DPF3, PIP5K1C, ICAM1, HDAC8, ENSG00000244265, BMP3, BAZ1A-AS1, ENSG00000234502, PVT1, CCDC88C, AC009126.1,
TMEM200A, MIR2113HG, UTP14A, ZNF484, PYGB, ZKSCAN7, ENSG00000272663, RALGAPA1, RLN2, RBM38, TRMT1, BICDL2, PCDHAC1, MIR3976HG, MIR4716, H1-4, NUFIP1, ENSG00000250644, C12orf76, FTCD, PRDM2, ENSG00000222386, LOC101927557, AL590867.1, IL2RG,
RASSF9, ENSG00000238287, EWSR1, SNAPC5, ENSG00000272896, TXNRD3, ITPR2, SYF2, ZNF138, DDX23, RNU7-54P, RAB10, GPRIN1, IGFL2-AS1, RDH8, RMI2, SIMC1, ENSG00000225832, GALNT11, EIF2B5, PTCRA, GPRASP2, SCARNA2, ENSG00000223546, LINC01607,
MROH7-TTC4, MFAP4, NOS2, LRTM2, GPR132, ADAM15, RNF122, CYTOR, SLC17A6, FAM110B, LRRC24, PKMYT1, ENSG00000250770, CDAN1, KCNJ15, MRPL15, DLGAP1, MCC, DNAH12, ENSG00000235121, AC004584.3, AKAP10, LRRC46, EFCAB7, CTU1
